microRNA: hsa-miR-7854-3p
Species: Homo sapiens
Database: DIANA-TarBase v9

Targets supported by HITS-CLIP (792):
ABCA2, ABHD13, ABI2, ACLY, ACOT7, ACTB, ACTN1, ACVR1B, ACVR2B, ADAM22, ADAM9, ADCY1, ADGRG1, ADGRL1, ADNP, AFF3, AFF4, AGBL5, AGMAT, AGO1, AGO2, AGO3, AGO4, AKAP6, AMER2,
ANK3, ANKHD1, ANKHD1-EIF4EBP3, ANKRD11, ANKRD13A, ANKRD46, ANKRD63, ANKS1B, ANP32A, AP2B1, APBA1, APBB2, APC, APEX2, APPL2, ARHGAP11A, ARHGAP11A-SCG5, ARHGEF7, ARHGEF9, ARID1B, ARID2, ARID5B, ARMC8, ARNT, ARPP19,
ARRDC3, ASAP1, ASH1L, ASTE1, ASXL3, ATF7IP, ATG2B, ATG9A, ATL1, ATP1A1, ATP1B1, ATP2C1, ATP5F1B, ATP5PD, ATP6AP2, ATP6V0A2, ATP6V0D1, ATP6V1H, ATP9A, ATR, ATRN, ATRX, ATXN1, ATXN7L3B, AURKB,
B3GALT2, BACE1, BBC3, BCL9L, BCORL1, BDP1, BEX4, BICD2, BMPR2, BMS1, BRCA2, BRD10, BRPF3, BRSK2, BTBD3, BTBD8, BZW1, C1QBP, C6orf62, CACNA1C, CACNA2D2, CACNB1, CACNB2, CACUL1, CALM1,
CAPZA1, CAPZB, CASK, CCDC136, CCDC50, CCDC57, CCDC88A, CCND2, CCNT2, CCP110, CCSER2, CDK5R1, CDK8, CDKL5, CELF2, CEP126, CEP170, CEP350, CEP55, CFAP44, CHCHD1, CHD9, CHL1, CHSY3, CIRBP,
CLSTN1, CMIP, CMTM4, CNEP1R1, CNNM4, CNOT1, CNTN2, CNTNAP5, COL20A1, COL4A1, COPS3, CORO2A, CORO2B, COXFA4, CPD, CRELD1, CSRNP3, CTDSPL, CTNNA2, CTNND1, CTNND2, CTTNBP2, CTXN1, DAAM2, DAB2IP,
DAG1, DAP, DAPK1, DCLK2, DCX, DDB1, DDR1, DHTKD1, DIP2B, DISP3, DLG2, DLGAP4, DNAAF9, DNER, DNM3, DOCK4, DOCK7, DOCK9, DOP1A, DPYSL3, DSCAM, DSCAML1, DST, DYNC1H1, DYNLL2,
DYRK2, EDARADD, EDC3, EGLN2, EIF3I, EIF3L, ELAPOR1, ELAVL3, ELOVL2, ELP1, EML4, ENPP2, ENSG00000257411, ENSG00000266086, ENSG00000282034, ENSG00000283761, ENSG00000285708, ENSG00000288550, ENY2, EOMES, EPB41L3, EPB41L4A, EPHA4, EPHB1, EPHB2,
EPN2, ESYT2, EXOC1, FADS2, FAF1, FAM135A, FAM168A, FAM171A1, FAM222B, FAT3, FBXL14, FBXL19, FBXL4, FBXO31, FBXW9, FDFT1, FEM1B, FHIP1B, FKBP4, FLRT2, FMC1-LUC7L2, FMR1, FNBP4, FNDC3A, FNIP1,
FNIP2, FOXG1, FOXP1, FTL, FUBP1, FUT9, G3BP1, GABARAPL1, GABRB1, GALNT1, GAPVD1, GDI1, GEMIN5, GFPT1, GGA2, GLCCI1, GLS, GNAI3, GNAQ, GNB2, GNPTAB, GOLGA4, GORASP2, GPI, GPRC5B,
GRIA2, GRIN2B, GTF2I, GYG2, H2AC12, H2AC21, H2BC14, H2BC7, H3-3B, H3-5, HACD2, HBP1, HCFC2, HDLBP, HEATR1, HECTD2, HECTD3, HECTD4, HEG1, HELZ, HERC1, HERC2, HGH1, HIVEP1, HLCS,
HMGA2, HMGCS1, HMGXB4, HNRNPC, HNRNPDL, HP1BP3, HSPA1B, HSPA8, HSPD1, HTRA1, HTT, HUWE1, HYOU1, IGF1R, IGF2BP3, IGSF3, IMP4, INPP5F, INTU, IREB2, IRF2BP2, ITFG2, JAK1, JUN, KARS1,
KAT6B, KATNAL1, KAZN, KBTBD6, KCMF1, KCNK2, KDM2A, KDM4B, KDM6B, KIAA0319, KIAA0319L, KIAA1549, KIF13A, KIF1B, KIF3B, KIF3C, KIF5A, KL, KLF12, KLF7, KMT2A, KMT2C, KMT2D, KPNA1, KPNA5,
L1CAM, LARP1, LATS1, LCOR, LDLRAD4, LIMA1, LIMCH1, LMO4, LMO7, LPAR4, LRP1, LRRC73, LTBP1, LUC7L2, MAGED2, MAGI1, MAP1B, MAP1S, MAP2K5, MAP3K2, MAP3K3, MAP3K4, MAP3K9, MAP4, MAP4K3,
MAPK14, MAPK6, MAPRE1, MARCHF6, MARCHF7, MARCHF9, MATR3, MBNL1, MED13, MED14, MEF2A, MEF2C, METTL3, MEX3A, MFF, MIEF2, MLF2, MLLT1, MLLT10, MLLT3, MMP24, MN1, MOB3A, MOGS, MORF4L2,
MSI2, MSL1, MSMO1, MT-CO3, MT-ND4L, MT-ND5, MTF1, MTHFR, MTSS1, MTURN, MYADM, MYCBP2, MYCL, MYCN, MYEF2, MYH9, MYLIP, NAA50, NAB1, NAV1, NAV2, NBAS, NBEA, NBEAL1, NCK1,
NCOA2, NCOA6, NCOR1, NDFIP1, NDRG4, NEDD4L, NEXMIF, NF1, NFAT5, NFIA, NGFR, NKTR, NOP10, NR2E1, NR4A3, NRAS, NRCAM, NRXN1, NSD3, NUAK2, NUDT3, NWD2, ONECUT2, OSBP, OST4,
OTX1, PA2G4, PABPC1, PACC1, PAFAH1B1, PAK2, PANK1, PANK3, PANX1, PAQR3, PARG, PCDH1, PCDH17, PCDHA1, PCDHA10, PCDHA11, PCDHA12, PCDHA13, PCDHA2, PCDHA3, PCDHA4, PCDHA5, PCDHA6, PCDHA7, PCDHA8,
PCDHA9, PCDHAC1, PCDHAC2, PCDHGA1, PCDHGA10, PCDHGA11, PCDHGA12, PCDHGA2, PCDHGA3, PCDHGA4, PCDHGA5, PCDHGA6, PCDHGA7, PCDHGA8, PCDHGA9, PCDHGB1, PCDHGB2, PCDHGB3, PCDHGB4, PCDHGB5, PCDHGB6, PCDHGB7, PCDHGC3, PCDHGC4, PCDHGC5,
PCF11, PCM1, PCMT1, PCSK5, PDE1A, PDLIM3, PDZD2, PEG3, PELP1, PEX5L, PGM3, PHAF1, PHF1, PHF6, PHKG2, PIGQ, PKNOX2, PLAGL2, PLCE1, PLEC, PLPPR4, PLXNA4, PNMA1, PNRC1, POLR1A,
POLR2B, POU2F1, PPFIA3, PPFIBP1, PPM1A, PPP1R12A, PPP1R12B, PPP1R15B, PPP2R5D, PPP3CA, PPP6C, PPP6R3, PPTC7, PRICKLE2, PRMT2, PRPF40A, PRPF8, PRR12, PSD, PSD3, PSEN1, PSMB3, PSMD12, PSME4, PTBP2,
PTBP3, PTCD3, PTCHD1, PTGFRN, PTP4A2, PTPN13, PTPRD, PTPRK, PTPRM, PTPRN2, PTPRO, PTPRZ1, PUM2, QNG1, QSER1, RAB11FIP2, RAB3C, RAB4B-EGLN2, RAB5B, RALGAPB, RANBP10, RAPGEF2, RAPH1, RARS1, RASSF8,
RBBP6, RBFOX2, RBM10, RBM14, RBM28, RBM4B, RC3H1, RDH14, REC8, REV3L, RGMB, RGS7, RGS7BP, RICTOR, RIT1, RNASEK, RND1, RNF130, RNF145, RNF44, RNFT2, RO60, ROBO1, ROBO2, RPL41,
RPL8, RPS10-NUDT3, RPS18, RPS19, RPS24, RPTOR, RRP12, RSBN1L, RTF1, RUNX1T1, SALL1, SAR1A, SBF2, SBNO1, SCAI, SCAMP5, SCARB2, SCD, SCN8A, SCRT1, SCYL1, SEC24A, SEC31A, SECISBP2L, SEMA4C,
SENP1, SERINC1, SERINC3, SERPINE2, SETBP1, SETDB1, SF3B3, SF3B4, SGSM2, SGTA, SH3GLB1, SHANK1, SHOC2, SIAH1, SIAH3, SIK2, SIPA1L3, SLAIN2, SLC1A2, SLC20A1, SLC25A28, SLC30A1, SLC35A4, SLC35B1, SLC35B2,
SLC35C1, SLC35E1, SLC38A2, SLC4A7, SLC6A6, SLC71A1, SLIT1, SLITRK5, SMAP1, SMARCC1, SMARCD2, SMCHD1, SMG1, SMO, SMPDL3A, SNX4, SOBP, SOCS7, SON, SORBS1, SORL1, SOX5, SOX6, SOX9, SPAG9,
SPARC, SPHKAP, SPINDOC, SPOPL, SPRED1, SPRING1, SPTBN1, SRCAP, SRGAP3, SRRM2, SRRM4, SRSF1, SRSF11, SRSF4, SSBP3, SSR2, ST13, ST8SIA2, ST8SIA4, ST8SIA5, STARD3NL, STC1, STK40, STMN2, STYXL1,
SUPT5H, SYP, SYT1, SYT4, SYT7, TACC2, TAF4, TAGAP, TAGLN3, TANC2, TAOK1, TBC1D14, TBC1D24, TBC1D9, TBR1, TECPR1, TENM1, TENT5C, TET3, TFDP1, TGFBRAP1, THBS1, TIAM1, TIAM2, TLN2,
TMCC3, TMEM132B, TMEM192, TMEM205, TMEM248, TMEM41B, TMEM69, TNC, TNPO1, TNPO2, TNR, TOMM70, TP53BP1, TP53INP1, TRAF6, TRANK1, TRAPPC14, TRAPPC2B, TRIM28, TSPAN5, TSR1, TTC21B, TTI1, TTLL4, TTYH3,
TUBA1A, TUBA1B, TUBB, TUBB4B, TUG1, TVP23A, TXNDC15, UBA2, UBAP2, UBASH3B, UBE2J1, UBR4, UBR5, UBXN7, UHRF1, UNC5A, USP14, USP31, USP47, USP54, USPL1, UVRAG, VAMP2, VASH2, VAT1,
VCAN, VDAC3, VIM, VPS35, WASF1, WASF2, WBP2, WDFY3, WDR11, WDR19, WDR3, WIPF2, WNK2, WNK3, XPR1, YLPM1, YME1L1, YPEL5, ZBED4, ZBED8L, ZBTB10, ZBTB37, ZBTB4, ZDHHC23, ZDHHC9,
ZFAND5, ZFHX2, ZFHX4, ZFR, ZFYVE16, ZMYM2, ZNF148, ZNF207, ZNF362, ZNF460, ZNF462, ZNF503, ZNF512B, ZNF736, ZSWIM6, ZXDC, ZYG11B
